ALK (ALK receptor tyrosine kinase)
Homo sapiens, KEA3, BioGRID 2021 library

Content: binding partners from BioGRID

Interacting proteins (74):
- ACTB (actin beta)
- ACTN4 (actinin alpha 4)
- BCAR1 (BCAR1 scaffold protein, Cas family member)
- BICD2 (BICD cargo adaptor 2)
- CDK13 (cyclin dependent kinase 13)
- CDK9 (cyclin dependent kinase 9)
- CENPF (centromere protein F)
- CORO1C (coronin 1C)
- DUSP19 (dual specificity phosphatase 19)
- EIF4B (eukaryotic translation initiation factor 4B)
- EPHA1 (EPH receptor A1)
- EPHB2 (EPH receptor B2)
- ERBB2 (erb-b2 receptor tyrosine kinase 2)
- ERRFI1 (ERBB receptor feedback inhibitor 1)
- FLII (FLII actin remodeling protein)
- GAK (cyclin G associated kinase)
- GRB2 (growth factor receptor bound protein 2)
- H1-4 (H1.4 linker histone, cluster member)
- H1-5 (H1.5 linker histone, cluster member)
- HSP90AA1 (heat shock protein 90 alpha family class A member 1)
- HSPD1 (heat shock protein family D (Hsp60) member 1)
- IKBKG (inhibitor of nuclear factor kappa B kinase regulatory subunit gamma)
- IRF7 (interferon regulatory factor 7)
- IRS1 (insulin receptor substrate 1)
- IRS4 (insulin receptor substrate 4)
- JAK2 (Janus kinase 2)
- JAK3 (Janus kinase 3)
- KIF14 (kinesin family member 14)
- KRT18 (keratin 18)
- KRT74 (keratin 74)
- LARS2 (leucyl-tRNA synthetase 2, mitochondrial)
- MAP2K7 (mitogen-activated protein kinase kinase 7)
- MAP3K1 (mitogen-activated protein kinase kinase kinase 1)
- MAP3K4 (mitogen-activated protein kinase kinase kinase 4)
- MAP3K5 (mitogen-activated protein kinase kinase kinase 5)
- MAPK1 (mitogen-activated protein kinase 1)
- MAPK8IP3 (mitogen-activated protein kinase 8 interacting protein 3)
- MDK (midkine)
- MEP1B (meprin A subunit beta)
- MTIF2 (mitochondrial translational initiation factor 2)
- MYBPC2 (myosin binding protein C2)
- MYH10 (myosin heavy chain 10)
- MYH9 (myosin heavy chain 9)
- MYLK (myosin light chain kinase)
- MYO6 (myosin VI)
- NAGK (N-acetylglucosamine kinase)
- NHLRC2 (NHL repeat containing 2)
- NPY4R (neuropeptide Y receptor Y4)
- PDLIM3 (PDZ and LIM domain 3)
- PDX1 (pancreatic and duodenal homeobox 1)
- PIK3CB (phosphatidylinositol-4,5-bisphosphate 3-kinase catalytic subunit beta)
- PIK3R1 (phosphoinositide-3-kinase regulatory subunit 1)
- PLCB2 (phospholipase C beta 2)
- PLCG1 (phospholipase C gamma 1)
- PPM1A (protein phosphatase, Mg2+/Mn2+ dependent 1A)
- PRKCQ (protein kinase C theta)
- PTN (pleiotrophin)
- PXN (paxillin)
- RAB35 (RAB35, member RAS oncogene family)
- RACK1 (receptor for activated C kinase 1)
- RAD17 (RAD17 checkpoint clamp loader component)
- SHC1 (SHC adaptor protein 1)
- SHC3 (SHC adaptor protein 3)
- SMC6 (structural maintenance of chromosomes 6)
- SOCS1 (suppressor of cytokine signaling 1)
- SOCS5 (suppressor of cytokine signaling 5)
- SRC (SRC proto-oncogene, non-receptor tyrosine kinase)
- STAT3 (signal transducer and activator of transcription 3)
- TNK2 (tyrosine kinase non receptor 2)
- TUBB4B (tubulin beta 4B class IVb)
- TUBGCP2 (tubulin gamma complex component 2)
- UBASH3A (ubiquitin associated and SH3 domain containing A)
- VIM (vimentin)
- ZC3HC1 (zinc finger C3HC-type containing 1)
